Organism: Homo sapiens
Source: Harmonizome dataset ENCODE Transcription Factor Binding Site Profiles (part 2 of 2)
Set type: transcription factor binding site profile
Association: gene-transcription factor binding site profile associations by binding of transcription factor near transcription start site of gene in cell line
Measurement: transcription factor DNA-binding by ChIP-seq

Genes, continued:
MRPS7, MRPS9, MRRF, MSANTD4, MSH4, MSRA, MSRB2, MST1, MST1P2, MTCH1, MTCH2, MTDH, MTERF4, MTFP1, MTFR1, MTFR1L, MTFR2, MTG1, MTG2, MTHFD2L, MTHFR, MTHFSD, MTIF2, MTMR4, MTMR8,
MTMR9, MTOR, MTPN, MTRR, MTX1, MTX2, MUTYH, MVD, MYB, MYDGF, MYH10, MYL12A, MYLIP, MYLK-AS1, MYO19, MYO9A, MYPOP, MZF1, MZT2A, MZT2B, N4BP1, NAB2, NACA, NACAD, NACC1,
NAE1, NAGK, NAGPA, NAIF1, NAPA, NAPG, NARF, NARS1, NAT10, NAT9, NAXD, NBEAL2, NBPF1, NBPF3, NBR1, NCAPH2, NCBP1, NCBP2, NCDN, NDC1, NDC80, NDOR1, NDST2, NDUFA13, NDUFA2,
NDUFAB1, NDUFAF1, NDUFAF3, NDUFAF4, NDUFAF5, NDUFAF8, NDUFB1, NDUFB10, NDUFB2, NDUFB4, NDUFB5, NDUFB6, NDUFB8, NDUFB9, NDUFC2, NDUFC2-KCTD14, NDUFS3, NDUFS4, NDUFS5, NDUFS6, NDUFS7, NDUFS8, NDUFV1, NEAT1, NECAB3,
NECAP1, NECAP2, NEFH, NEK1, NEK2, NELFB, NEU1, NEURL2, NEURL4, NFE2L1, NFE2L2, NFKBIB, NFS1, NFX1, NFXL1, NFYA, NGFR, NGRN, NICN1, NIF3L1, NIP7, NIPA1, NIPA2, NIPAL3, NIPBL,
NIT1, NKAP, NME1, NME1-NME2, NME2, NME3, NME4, NME6, NMNAT1, NMRAL1, NMT1, NNT, NOA1, NOC4L, NOCT, NOD1, NOL12, NOL6, NOL7, NOL8, NOL9, NOLC1, NOM1, NOP53, NOS3,
NOXA1, NPAS4, NPHP4, NPL, NPLOC4, NPRL3, NPTN, NR1H2, NR1H3, NR2C2, NR2F6, NRDC, NRF1, NSMCE2, NSUN2, NSUN4, NT5C3A, NT5DC1, NT5DC2, NTHL1, NUB1, NUBP1, NUBP2, NUCB2, NUCKS1,
NUCLEOLIN, NUDC, NUDCD1, NUDCD3, NUDT16, NUDT2, NUDT22, NUDT5, NUF2, NUFIP2, NUP107, NUP133, NUP153, NUP155, NUP160, NUP188, NUP214, NUP35, NUP42, NUP50, NUP54, NUP98, NUTF2, OARD1, OAZ3,
OCIAD1, ODAD1, ODAD4, ODR4, OFD1, OGDH, OGDHL, OGFOD3, OGT, OPA1, ORC1, ORC4, ORC5, ORC6, ORMDL2, OS9, OSBP, OSBPL11, OSBPL3, OSBPL8, OSGEP, OTUD3, OTUD4, OTULIN, OXA1L,
OXCT1, OXLD1, OXNAD1, OXSR1, P2RX6, P2RX6P, P4HA2, P4HB, PA2G4, PABPC1L, PABPN1, PACRG, PACSIN3, PAGR1, PAK1IP1, PALB2, PAN2, PANK3, PARD6B, PARK7, PARL, PARP3, PARP6, PARS2, PAXBP1-AS1,
PBRM1, PCBD2, PCDH9, PCED1A, PCGF1, PCGF6, PCID2, PCMT1, PCNX2, PCNX3, PCOTH, PDAP1, PDCD10, PDCD2, PDCD5, PDCD6, PDCD6IP, PDCL3, PDE4A, PDE7A, PDE8A, PDF, PDIA4, PDSS1, PDXP,
PEF1, PEPD, PET100, PET117, PEX1, PEX10, PEX12, PEX16, PEX3, PEX7, PFDN2, PFKM, PGAM5, PGAP2, PGAP6, PGBD4, PGD, PGLS, PGP, PHAF1, PHB2, PHC3, PHF12, PHF21A, PHF5A,
PHF6, PHF7, PHKB, PHLDB3, PHLPP1, PHPT1, PI4KA, PIAS2, PIAS4, PICALM, PICK1, PIERCE1, PIEZO1, PIGA, PIGC, PIGF, PIGG, PIGK, PIGO, PIGP, PIGQ, PIGV, PIGW, PIGX, PIGZ,
PIK3C3, PIK3CA, PIK3R3, PIKFYVE, PIM1, PIN1, PIP4K2C, PIP4P1, PITPNC1, PITPNM1, PKD2L2, PKN2, PKP3, PLA2G6, PLAA, PLAGL2, PLBD2, PLCB3, PLD3, PLEKHA1, PLEKHA3, PLEKHG4, PLEKHJ1, PLGRKT, PLK1,
PLOD3, PLXNB3, PMAIP1, PMF1, PMF1-BGLAP, PMM2, PMS2P3, PMVK, PNISR, PNKP, PNMA8A, PNPLA7, PNRC2, PODNL1, POFUT1, POFUT4, POLD1, POLDIP2, POLDIP3, POLE2, POLE3, POLG, POLH, POLI, POLR1A,
POLR1B, POLR1D, POLR2B, POLR2C, POLR2I, POLR2L, POLR2M, POLR3A, POLR3B, POLR3D, POLR3E, POLR3G, POLR3K, POLRMT, POM121C, POMP, POMT1, POMT2, POR, POU2F1, PPA2, PPARD, PPFIA1, PPFIBP2, PPIA,
PPIG, PPIL1, PPIL2, PPIL3, PPIL4, PPM1B, PPME1, PPOX, PPP1CA, PPP1CB, PPP1CC, PPP1R12B, PPP1R12C, PPP1R14B, PPP1R15B, PPP1R27, PPP1R3E, PPP1R8, PPP2CA, PPP2R1A, PPP2R3B, PPP2R3C, PPP2R5A, PPP2R5E, PPP6R1,
PPP6R3, PPRC1, PRADC1, PRAME, PRC1, PRCC, PRDM4, PRDX1, PRDX5, PRDX6, PREB, PRELID1, PREPL, PRKAA1, PRKAB1, PRKACA, PRKAG1, PRKAR1A, PRKAR2B, PRKN, PRKRIP1, PRMT2, PRMT3, PRMT5, PRMT7,
PROB1, PRORP, PRORSD1P, PROSER3, PRPF38A, PRPF38B, PRPF40B, PRPF6, PRPSAP1, PRR14, PRR29, PRSS27, PSAT1, PSCA, PSKH1, PSMA5, PSMA6, PSMA7, PSMB1, PSMB2, PSMB3, PSMB5, PSMB7, PSMC3, PSMC4,
PSMD10, PSMD14, PSMD3, PSMD5, PSMD6, PSMD8, PSME3, PSMF1, PSMG3, PTBP1, PTCD1, PTCD3, PTEN, PTER, PTGES3, PTK2B, PTOV1, PTPDC1, PTPN11, PTPN2, PTPN23, PTPRU, PTRH1, PTRHD1, PTTG1IP,
PURA, PURB, PUS7L, PUSL1, PWP1, PYCR2, PYGO2, QRSL1, QSOX2, QTGAL, QTRT1, QTRT2, RAB10, RAB11A, RAB11B, RAB11FIP2, RAB14, RAB18, RAB1A, RAB23, RAB24, RAB30, RAB31, RAB3A, RAB40C,
RAB4B, RAB4B-EGLN2, RAB5B, RAB6A, RABL2B, RACGAP1, RAD1, RAD17, RAD23A, RAD50, RAD54L, RAD9A, RAE1, RAF1, RALBP1, RAN, RANBP1, RANBP2, RANBP3, RAP1B, RAP2B, RAPGEF3, RB1CC1, RBAK, RBAK-RBAKDN,
RBBP4, RBBP5, RBBP6, RBCK1, RBFA, RBM15, RBM15B, RBM17, RBM18, RBM27, RBM28, RBM33, RBM45, RBM48, RBM7, RBMXL1, RBSN, RC3H2, RCAN1, RCBTB1, RCC1, RCC1L, RCCD1, RCE1, RCN3,
RCOR1, RCOR2, RCOR3, RCSD1, RDX, RECQL5, REPIN1, RER1, REST, RETREG2, RETREG3, REV1, REX1BD, REXO4, RFC1, RFC2, RFC4, RFT1, RFX1, RFXANK, RGL1, RGL2, RGP1, RGS5, RHNO1,
RHOBTB3, RHOG, RHOT2, RHPN1, RHPN1-AS1, RIC8A, RIC8B, RIF1, RIMOC1, RIOK3, RITA1, RLF, RMC1, RMND1, RMRP, RNASE4, RNASEH2C, RNASEK, RNASEK-C17orf49, RNF111, RNF121, RNF123, RNF126, RNF138, RNF139,
RNF141, RNF151, RNF166, RNF170, RNF20, RNF24, RNF25, RNF44, RNF6, RNF7, RNH1, RNMT, RNPS1, RNU11, RNU12, RNU4ATAC, RNU6ATAC, RO60, ROCK1P1, ROM1, ROMO1, RPA1, RPA2, RPAP2, RPF2,
RPL12, RPL13A, RPL13AP5, RPL14, RPL18, RPL18A, RPL23, RPL23AP53, RPL26L1, RPL27, RPL32, RPL32P3, RPL35, RPL36, RPL37, RPL39, RPL39L, RPL41, RPL6, RPL7L1, RPL8, RPLP0, RPLP1, RPLP2, RPP14,
RPP25, RPP40, RPRD1B, RPS11, RPS12, RPS13, RPS14, RPS15A, RPS17, RPS19, RPS19BP1, RPS2, RPS20, RPS25, RPS26, RPS27L, RPS29, RPS3A, RPS5, RPS6KB1, RPS6KC1, RPS7, RPTOR, RPUSD1, RPUSD4,
RRAGC, RRBP1, RRM1, RRM2, RRM2B, RRP1, RRP12, RRP15, RRP1B, RRP36, RRP9, RSF1, RSPH14, RSPH3, RSRC1, RSU1, RTEL1, RTEL1-TNFRSF6B, RTF2, RTL10, RTL8A, RTN4IP1, RTN4R, RUFY2, RUNDC1,
RUNDC3A, RUSC1-AS1, RUSC2, RUVBL1, RWDD1, RWDD3, RXYLT1, S100A13, S100PBP, SACK1G, SACM1L, SAMD10, SAMD4B, SAMHD1, SAMM50, SAP18, SAP30BP, SAPCD2, SAR1B, SARNP, SARS1, SART1, SART3, SASS6, SBDS,
SBDSP1, SCAF11, SCAF4, SCAF8, SCAND1, SCFD1, SCLY, SCML2, SCNM1, SCRIB, SCYL3, SDE2, SDF2L1, SDF4, SDHAF1, SDHAF3, SEC11A, SEC13, SEC16A, SEC22B, SEC23B, SEC23IP, SEC24A, SECISBP2L, SECTM1,
SELENOK, SENP1, SENP2, SENP5, SEPHS2, SEPT5-GP1BB, SEPTIN7, SEPTIN7P9, SERF2-C15ORF63, SERINC5, SERP1, SERPINB9, SERPINI1, SETD3, SETD4, SETD5, SETD9, SETDB1, SF3A1, SF3A2, SF3A3, SF3B4, SF3B5, SFSWAP, SFT2D3,
SGMS1, SGO1, SGSM3, SGTA, SH2B3, SH3BGR, SH3GL1, SH3YL1, SHARPIN, SHC1, SHF, SHLD1, SHOC2, SHPK, SHPRH, SIK1, SIK3, SIL1, SIPA1L3, SIRAL1, SIRAL2, SIRT1, SIRT2, SIRT5, SIRT6,
SIVA1, SIX5, SKA1, SKA3, SKAP2, SKIC8, SKIDA1, SKP1, SKP2, SLBP, SLC16A1, SLC16A13, SLC17A5, SLC1A4, SLC25A13, SLC25A16, SLC25A19, SLC25A20, SLC25A25, SLC25A3, SLC25A32, SLC25A4, SLC25A40, SLC25A44, SLC25A46,
SLC25A51, SLC25A53, SLC25A6, SLC27A4, SLC27A5, SLC29A1, SLC2A4RG, SLC2A5, SLC30A6, SLC30A8, SLC33A1, SLC33A2, SLC35A2, SLC35A3, SLC35A4, SLC35A5, SLC35B2, SLC35B4, SLC35E1, SLC35E2A, SLC35E2B, SLC35F5, SLC36A1, SLC37A3, SLC38A10,
SLC38A12, SLC38A2, SLC38A6, SLC38A7, SLC38A9, SLC39A1, SLC39A13, SLC39A6, SLC39A9, SLC3A2, SLC44A1, SLC49A4, SLC5A6, SLC61A1, SLC66A3, SLC68A1, SLC6A6, SLC71A2, SLC7A5P2, SLC7A6OS, SLC9A1, SLC9A3-OT1, SLC9A8, SLF1, SLF2,
SLMAP, SLTM, SLX4IP, SMAD6, SMARCA4, SMARCA5, SMARCAD1, SMARCC1, SMARCD1, SMARCE1, SMC4, SMCHD1, SMCR8, SMG5, SMG7, SMG7-AS1, SMIM11, SMIM13, SMIM14, SMIM15, SMIM3, SMPD4, SMYD4, SNAP25, SNAP29,
SNAP47, SNAPC2, SNAPC4, SNAPC5, SNHG1, SNHG11, SNHG12, SNHG15, SNHG3, SNHG7, SNHG9, SNORA10, SNORA13, SNORA14B, SNORA16A, SNORA17A, SNORA17B, SNORA21, SNORA44, SNORA52, SNORA64, SNORA71E, SNORA78, SNORA7A, SNORA9,
SNORD101, SNORD12B, SNORD12C, SNORD1C, SNORD2, SNORD25, SNORD26, SNORD27, SNORD28, SNORD35B, SNORD54, SNORD59A, SNORD60, SNRNP25, SNRNP35, SNRNP70, SNRPB2, SNRPC, SNRPD1, SNRPD3, SNUPN, SNX11, SNX13, SNX16, SNX17,
SNX18, SNX19, SNX27, SNX5, SNX6, SNX8, SOCS2, SOCS4, SOCS5, SP1, SP2, SP3, SP4, SPACA5, SPACA9, SPAG9, SPATA2L, SPATA7, SPCS1, SPHK2, SPN, SPNS1, SPPL3, SPRED1, SPRED2,
SPRYD3, SPRYD4, SPSB2, SPSB3, SPTLC1, SPTLC2, SPTY2D1, SRA1, SRD5A1, SREK1, SREK1IP1, SRFBP1, SRP68, SRP72, SRP9, SRPRA, SRRD, SRRM1, SRRM2, SRRM3, SRRT, SRSF10, SRSF11, SRSF2, SRSF6,
SRSF8, SRSF9, SS18, SS18L1, SSBP1, SSNA1, SSR4, SSR4P1, SSU72, ST3GAL2, ST7, ST7-AS1, ST7-OT4, ST7L, STAG1, STAM2, STARD3, STARD4, STARD9, STIL, STIP1, STK11IP, STK17A, STK36, STK4,
STK40, STMN1, STN1, STOM, STOML1, STPG1, STRADB, STRAP, STT3B, STX10, STX16, STX16-NPEPL1, STX18, STX1A, STX4, STX5, STXBP2, STXBP3, STYXL1, SUCO, SUGP1, SUMF1, SUMO2, SUPT20H, SUPT3H,
SUPT4H1, SUPT5H, SUPV3L1, SURF6, SVBP, SWI5, SYN1, SYNGAP1, SYNGR4, SYNJ1, SYNRG, SYS1, SYS1-DBNDD2, SYT5, SZRD1, TAB3, TACC3, TACO1, TADA1, TADA3, TAF1A, TAF3, TAF5L, TAF8, TAF9,
TAFAZZIN, TANGO2, TAOK1, TAOK2, TAPBPL, TAPT1, TARBP2, TARDBP, TARS1, TAS1R1, TATDN1, TAX1BP1, TBC1D13, TBC1D14, TBC1D17, TBC1D2, TBC1D20, TBC1D22A, TBC1D22B, TBC1D4, TBC1D5, TBC1D7, TBCB, TBCC, TBCCD1,
TBCK, TBK1, TBL3, TBP, TBX6, TBXAS1, TCAIM, TCEANC, TCEANC2, TCERG1, TCP1, TCTN1, TDG, TDP1, TDRD7, TECPR1, TEDC1, TEFM, TENT5C, TEPSIN, TERF2, TES, TEX30, TFAP4, TFIP11,
TGS1, THAP1, THAP12, THAP2, THAP3, THAP5, THAP7, THAP7-AS1, THAP8, THBS3, THEM4, THEM6, THOC1, THOC6, THOC7, THSD1P1, THUMPD1, THUMPD3, TIA1, TIGAR, TIGD4, TIGD5, TIGD6, TIMM10B, TIMM13,
TIMM17A, TIMM21, TIMM29, TIMM9, TIMMDC1, TINF2, TIPRL, TLE3, TLE6, TM2D1, TM4SF19, TM4SF19-DYNLT2B, TM9SF1, TM9SF2, TM9SF4, TMA16, TMBIM4, TMED1, TMED10, TMED5, TMEM101, TMEM106B, TMEM116, TMEM126B, TMEM128,
TMEM129, TMEM131, TMEM141, TMEM143, TMEM144, TMEM14B, TMEM160, TMEM161B, TMEM165, TMEM167A, TMEM167B, TMEM17, TMEM170B, TMEM175, TMEM18, TMEM186, TMEM187, TMEM191B, TMEM198B, TMEM203, TMEM217, TMEM219, TMEM222, TMEM242, TMEM250,
TMEM259, TMEM267, TMEM33, TMEM41B, TMEM53, TMEM59, TMEM64, TMEM68, TMEM69, TMEM79, TMEM9, TMEM94, TMEM9B, TMPO, TMUB2, TMX1, TMX3, TNFAIP1, TNFAIP3, TNPO2, TNPO3, TOB1, TOE1, TOLLIP, TOM1,
TOMM20, TOMM40, TOMM40L, TOMM6, TONSL, TOP1MT, TOP3A, TOP3B, TOPORS, TOR1A, TOR1AIP1, TOR1B, TP53, TP53I3, TPD52L2, TPGS1, TPI1, TPI1P2, TPR, TPRKB, TPRN, TPT1, TPTEP1, TRAF2, TRAF4,
TRAF6, TRAF7, TRAFD1, TRAK2, TRAPPC10, TRAPPC13, TRAPPC14, TRAPPC2, TRAPPC2L, TRAPPC4, TRAPPC6A, TRAPPC8, TRDMT1, TRIAP1, TRIB2, TRIM23, TRIM25, TRIM28, TRIM35, TRIM4, TRIM41, TRIM52, TRIM59, TRIM68, TRIM7,
TRIR, TRIT1, TRMO, TRMT1, TRMT112, TRMT13, TRMT2A, TRMT44, TRMT5, TRMT61B, TRMU, TRNAU1AP, TRNT1, TRPC1, TRPM7, TRPT1, TRRAP, TRUB2, TSC1, TSC2, TSC22D2, TSEN34, TSEN54, TSG101, TSLIG1,
TSLIG3A, TSLIG3B, TSPAN17, TSPAN4, TSPOAP1, TSPYL1, TSR3, TSSC4, TSSK6, TSTD2, TTBK2, TTC13, TTC16, TTC21A, TTC23L, TTC3, TTC31, TTC33, TTC4, TTC9B, TTC9C, TTI1, TTI2, TTLL11, TTPAL,
TUBB4B, TUBB6, TUBD1, TUBG1, TUBGCP3, TUBGCP6, TUFM, TUT1, TXLNA, TXNDC15, TXNDC9, TXNL4B, TXNRD2, TYW1, TYW1B, TYW2, TYW5, U2AF1, U2SURP, UBA52, UBA6, UBAC1, UBAC2, UBAC2-AS1, UBAP2,
UBAP2L, UBC, UBE2B, UBE2D2, UBE2D3, UBE2J1, UBE2J2, UBE2L3, UBE2M, UBE2Q1, UBE2S, UBE2V1, UBE3A, UBE3C, UBFD1, UBIAD1, UBN1, UBOX5, UBP1, UBQLN1, UBR5, UBTD1, UBXN1, UBXN6, UCHL5,
UFC1, UFD1, UFL1, UFM1, UHMK1, ULK4, UMPS, UNC50, UPF1, UPF2, UQCC1, UQCC3, UQCC5, UQCC6, UQCRFS1, UQCRH, URB1, URB1-DT, URB2, UROD, USE1, USF1, USP14, USP16, USP21,
USP28, USP30, USP31, USP40, USP42, USP48, USP5, USP8, USPL1, UTP3, UTP4, UTP6, UVRAG, UVSSA, VAC14, VAMP2, VAMP3, VAMP4, VAPB, VCPIP1, VDAC2, VDAC3, VEZT, VGF, VILL,
VIRMA, VKORC1, VMA12, VMA21, VMA22, VPS11, VPS13A, VPS13D, VPS16, VPS25, VPS26A, VPS26C, VPS28, VPS33A, VPS35, VPS35L, VPS37A, VPS41, VPS4B, VPS50, VPS72, VPS9D1, VRK3, VSIG10L, VTA1,
VTRNA1-1, VTRNA1-2, VTRNA1-3, VWA8, WAC, WASHC2A, WASHC2C, WASHC4, WASHC5, WDHD1, WDPCP, WDR1, WDR11, WDR13, WDR18, WDR24, WDR27, WDR3, WDR36, WDR37, WDR4, WDR41, WDR43, WDR45B, WDR53,
WDR54, WDR6, WDR62, WDR7, WDR70, WDR74, WDR75, WDR76, WDR81, WDR82, WDR87, WDSUB1, WFDC3, WHRN, WNK1, WRAP53, WRNIP1, WTAP, WWP2, XAB2, XBP1, XIAP, XKR7, XPO5, XPO6,
XPOT, XRCC1, XRCC4, XRCC6, XXYLT1, YAF2, YARS1, YARS2, YBX1, YDJC, YIF1A, YIPF2, YJU2B, YKT6, YPEL1, YTHDC2, YTHDF1, ZBED6, ZBTB11, ZBTB14, ZBTB16, ZBTB17, ZBTB2, ZBTB21, ZBTB26,
ZBTB33, ZBTB34, ZBTB40, ZBTB45, ZBTB49, ZBTB7A, ZC3H10, ZC3H11A, ZC3H13, ZC3H18, ZC3H3, ZC3H6, ZC3H7A, ZC3H8, ZC3HC1, ZCCHC2, ZCCHC3, ZCCHC4, ZCCHC9, ZCWPW1, ZDHHC3, ZDHHC5, ZDHHC7, ZFAND2A, ZFAND2B,
ZFAS1, ZFC3H1, ZFP30, ZFP36, ZFP91, ZFP91-CNTF, ZGPAT, ZGRF1, ZKSCAN2, ZMAT2, ZMAT3, ZMIZ1, ZMPSTE24, ZMYM5, ZNF140, ZNF143, ZNF160, ZNF175, ZNF180, ZNF181, ZNF182, ZNF184, ZNF189, ZNF197, ZNF2,
ZNF200, ZNF205, ZNF212, ZNF213, ZNF219, ZNF226, ZNF23, ZNF24, ZNF248, ZNF250, ZNF251, ZNF252P, ZNF252P-AS1, ZNF263, ZNF274, ZNF276, ZNF280B, ZNF280D, ZNF281, ZNF282, ZNF283, ZNF292, ZNF3, ZNF324, ZNF326,
ZNF331, ZNF333, ZNF33B, ZNF341, ZNF35, ZNF37A, ZNF384, ZNF398, ZNF41, ZNF425, ZNF428, ZNF436, ZNF436-AS1, ZNF444, ZNF445, ZNF446, ZNF460, ZNF467, ZNF473, ZNF484, ZNF487, ZNF497, ZNF501, ZNF507, ZNF513,
ZNF524, ZNF574, ZNF576, ZNF579, ZNF581, ZNF582, ZNF583, ZNF585A, ZNF585B, ZNF586, ZNF593, ZNF596, ZNF600, ZNF614, ZNF622, ZNF624, ZNF630, ZNF664, ZNF664-RFLNA, ZNF665, ZNF678, ZNF687, ZNF688, ZNF689, ZNF706,
ZNF714, ZNF721, ZNF74, ZNF740, ZNF746, ZNF747, ZNF764, ZNF767P, ZNF768, ZNF775, ZNF778, ZNF785, ZNF786, ZNF787, ZNF79, ZNF793, ZNF8, ZNF800, ZNF81, ZNF837, ZNF84, ZNF843, ZNF846, ZNFX1, ZNHIT1,
ZNHIT2, ZNRD2, ZPR1, ZRSR2, ZSCAN20, ZSCAN22, ZSCAN25, ZSCAN31, ZSWIM4, ZSWIM8, ZXDC, ZZEF1, ZZZ3

Set: THAP1_K562_hg19_2
